Organism: Mus musculus
Source: Mouse Genome Informatics, Mammalian Phenotype annotations of single-gene genotypes

Genes whose perturbation gives this phenotype (3):
- Coro1c (coronin, actin binding protein 1C): Coro1c<tm1a(KOMP)Wtsi>/Coro1c<tm1a(KOMP)Wtsi>
- Crim1 (cysteine rich transmembrane BMP regulator 1): Crim1<em1(IMPC)Wtsi>/Crim1<em1(IMPC)Wtsi>
- Unk (unkempt family zinc finger): Unk<tm1a(KOMP)Wtsi>/Unk<tm1a(KOMP)Wtsi>

Phenotype: decreased parotid gland size
reduced size of either of the largest of the major salivary glands situated below and in front of each ear
Identifier: MP:0009532
Synonyms: decreased external salivary gland size; decreased glandula parotidea size; decreased glandula parotis size; reduced external salivary gland size; reduced glandula parotidea size; reduced glandula parotis size
Parent terms: is a abnormal parotid gland morphology
